Organism: Homo sapiens
Source: SignatureDB (Staudt laboratory)

Genes (467):
- AAK1
- ABCC4
- ABR
- ABT1
- ACYP2
- ADAM29
- AIMP2
- PALM2AKAP2
- ALDH3B1
- ALOX15B
- AMPD1
- ANAPC5
- ANKRD16
- ANKRD26P1
- ANKRD46
- ANKS6
- ANLN
- ANP32B
- AP3B1
- ARHGEF18
- ARL4C
- ASTN2
- ASXL3
- ATP1A1
- ATP2A2
- ATP5F1D
- ATP6V1E1
- ATXN7L2
- AUH
- B4GALT1
- BAHD1
- BCL11A
- BCL2
- BCL7A
- BCL7C
- BCR
- BDKRB2
- BICD2
- BMI1
- BRD2
- BRI3BP
- BUB1
- LINC00477
- SERTM1
- C14orf132
- DGLUCY
- NPAP1
- ELP5
- SLC35D4
- FAM209A
- GATD3
- SMDT1
- SPTSSB
- TMEM248
- CARNMT1
- CADM2
- CALML6
- CAPRIN1
- MCUB
- CCDC124
- CCDC88C
- CD2
- CD247
- CD28
- CDH11
- CDH13
- CDK12
- CDK14
- CDK4
- CDKN2AIP
- CEACAM5
- CEBPB
- CENPC
- CHL1
- CHST3
- CHST8
- CLEC4G
- CLIC1
- CNTNAP2
- COL24A1
- COMTD1
- COX7A2L
- CPN1
- CPN2
- CPO
- CRLF3
- CRYAA
- CSMD2
- CTNNA2
- CUL5
- CWH43
- CYP11A1
- CCN1
- DAB1
- DDT
- DDX1
- DEPDC5
- DGCR8
- DKC1
- DKFZP547L112
- DLG2
- DNAH9
- DNAJA1
- DNAJB11
- DOCK8
- DOP1A
- DPH5
- DPP9
- DPY19L3
- CRACR2A
- EFTUD2
- EGR4
- EIF2B3
- EIF3B
- EIF3E
- EIF5
- ELF5
- ELP3
- EML2
- EP400
- EPB41L4A
- EPB41L4B
- ERCC4
- ESR2
- ESRRG
- ETNK1
- ETS2
- EVL
- EWSR1
- EXOC4
- FA2H
- FAM120A
- CCSER1
- FAM201B
- SPATA31D3
- FBXO9
- FIS1
- FKBP5
- LINC00955
- SPEN-AS1
- FLJ37786
- FLJ41484
- FLYWCH2
- FN1
- FOSB
- FOXA2
- FOXP4
- FPGS
- FRY
- G3BP2
- GABPB1
- GABRB2
- GABRG3
- GAPVD1
- GBE1
- GDA
- GDPD1
- GEMIN4
- GLCCI1
- GLDC
- GNA14
- GNAI2
- GNAL
- GNGT1
- GPHN
- GPR173
- GPR52
- GPRIN2
- GRHL1
- GRIK3
- GRPEL1
- GSPT1
- GTF2I
- HAGHL
- HDHD2
- HERC2
- H4C16
- HMGB1
- HPSE2
- HSD11B2
- HYDIN
- HYOU1
- IARS1
- ID1
- ID3
- IFI16
- IGF1R
- IGHG1
- IGL
- IL33
- INO80
- INSIG1
- ISM1
- ITM2A
- JAKMIP2
- JOSD1
- JPH3
- JUN
- KANK3
- KCNC4
- KCND3
- KCNH6
- KCNJ6
- KCNMA1
- KCNQ5
- KCNS3
- KCTD20
- PUM3
- KIAA0513
- C2CD5
- MATCAP2
- TMEM131L
- GPALPP1
- KLF16
- KLHL25
- KNTC1
- LARP4
- LCORL
- LDHA
- LFNG
- LIN54
- LNPEP
- LOC100125556
- LOC100129999
- LOC100133306
- LOC150568
- LOC283674
- LOC284801
- LOC286184
- LOC338588
- LOC339622
- LOC388796
- LOC400499
- LOC440716
- LOC728643
- PLPPR1
- CARMIL3
- LRRC20
- LTBP4
- LUZP2
- MACROD2
- MANSC1
- MAPK10
- MCOLN1
- MDS2
- MED26
- MELK
- METTL8
- MFNG
- SLC33A2
- MGC34800
- MIR17HG
- MRTFB
- MMRN2
- MPHOSPH9
- MPZ
- MRGPRX1
- MRPS27
- MSL2
- MTA1
- MTA3
- MTX2
- MXD3
- MXI1
- MYC
- COPS9
- MYL3
- MYO15B
- MYO1B
- MYO1G
- MYOM3
- NAT10
- NBPF10
- LINC00273
- NELL2
- NF2
- NFIB
- NKX2-2
- NOTCH1
- NPAS2
- NPM1
- NR1D1
- NSMCE1
- NUP58
- NXPH2
- OPLAH
- ORC4
- PAICS
- PARL
- PARM1
- PARP1
- PBX3
- PCBP1
- PCMTD1
- PDE4D
- PDIA5
- PDPK1
- PDRG1
- PDZD2
- PELP1
- PIK3CG
- PIK3R1
- PIM3
- PISD
- PITPNM2
- PKDCC
- PLA2R1
- PNPLA4
- PNPO
- POLR1B
- PLPP3
- PPARGC1B
- PPIC
- PTPA
- PPP4R2
- PRKCZ
- PRKG1
- PRM1
- PRRC1
- PRRX1
- PSMD12
- PTCD2
- PTMA
- PTPDC1
- PTPRN2
- PTPRT
- PUM2
- PUS7
- PYCR3
- QSER1
- RAB11FIP1
- RANBP1
- RANBP17
- RANBP6
- RARG
- RBFOX1
- RBM14
- RBM39
- RCN1P2
- RCN3
- REG4
- RFTN1
- RHBDD1
- RIMKLA
- RMST
- RNF122
- RNF157
- RNF44
- RNPEPL1
- RNPS1
- ROCK1
- ROR2
- RORA
- RPL23A
- RPL35
- RPL41
- RPL5
- RPL7AP66
- RPLP2
- RPS18
- RPS2
- RPS20
- RPTOR
- RUNX3
- S100PBP
- SBF2
- SEC24B
- SEC61A1
- SECISBP2
- SEMA4D
- SEPTIN6
- SET
- SFRP1
- SFXN4
- SH3BP2
- SHB
- SHISA6
- SIGMAR1
- SLC12A9
- SLC16A11
- SLC16A6
- SLC24A1
- SLC25A11
- SLC30A5
- SLC35D1
- SLCO3A1
- PRELID3A
- SMARCA2
- SMYD3
- SNRPB2
- SNX32
- SP2
- SPATA17
- SPIN1
- SRP72
- SSBP3
- SSH2
- ST3GAL5
- ST6GALNAC2
- STIM1
- STK33
- SULT1A4
- SUSD3
- SYK
- TBC1D4
- TBC1D5
- TCIRG1
- TFEB
- TIAM1
- TIMP3
- TJP2
- TLR4
- TLR5
- TMC5
- SLC38A12
- TMEM163
- TMEM164
- TMEM167B
- TMEM170A
- TMPRSS6
- TNFRSF1B
- TNR
- TOMM70
- TOP3B
- TPD52
- TRA
- TRAF4
- TRAPPC8
- TRIM14
- TRIO
- TSEN15
- TSN
- TSNARE1
- TTC28
- TUBB4A
- UBQLN1
- UCK2
- UHRF2
- ULK1
- ULK4
- USE1
- USH2A
- ATP5MK
- USP14
- UXT
- VAV2
- VKORC1L1
- WBP2
- WDR4
- WIPF2
- WNT4
- WNT9B
- XPNPEP1
- XPO1
- XRN1
- YBX1
- YLPM1
- ZBTB20
- ZNF107
- ZNF280D
- ZNF320
- ZNF483
- ZNF541
- ZNF717
- ZNF827
- ZSCAN20
- ZZZ3

Gene list: MYC CHIP PET 3PLUS
